# Macrophage Activation (GO:0042116)

Organism: Homo sapiens
Source: Enrichr library GO Biological Process 2026
Set type: genes annotated to a Gene Ontology biological process
Resource: http://www.geneontology.org/

Genes (37):
- EDN2 (endothelin 2)
- SLC11A1 (solute carrier family 11 member 1)
- AIF1 (allograft inflammatory factor 1)
- ITGB2 (integrin subunit beta 2)
- CX3CL1 (C-X3-C motif chemokine ligand 1)
- IL4 (interleukin 4)
- TREM2 (triggering receptor expressed on myeloid cells 2)
- TNF (tumor necrosis factor)
- CLU (clusterin)
- TMEM106A (transmembrane protein 106A)
- AZU1 (azurocidin 1)
- AGER (advanced glycosylation end-product specific receptor)
- IFI35 (interferon induced protein 35)
- FPR2 (formyl peptide receptor 2)
- C1QA (complement C1q A chain)
- NMI (N-myc and STAT interactor)
- MAPT (microtubule associated protein tau)
- SYK (spleen associated tyrosine kinase)
- ITGAM (integrin subunit alpha M)
- CD93 (CD93 molecule)
- CRTC3 (CREB regulated transcription coactivator 3)
- JAK2 (Janus kinase 2)
- APP (amyloid beta precursor protein)
- FCER2 (Fc epsilon receptor II)
- IL13 (interleukin 13)
- LBP (lipopolysaccharide binding protein)
- SBNO2 (strawberry notch homolog 2)
- FOXP1 (forkhead box P1)
- DYSF (dysferlin)
- SNCA (synuclein alpha)
- FCGR3A (Fc gamma receptor IIIa)
- PLCG2 (phospholipase C gamma 2)
- IFNGR1 (interferon gamma receptor 1)
- IFNG (interferon gamma)
- C5AR1 (complement C5a receptor 1)
- TLR4 (toll like receptor 4)
- TLR1 (toll like receptor 1)
